# Costello syndrome

Organism: Xenopus laevis
Source: Alliance of Genome Resources disease annotations
Evidence codes: IEA electronic annotation

A RASopathy characterized by craniofacial dysmorphology, cardiac defects, mild mental retardation, and high birth weight followed by a failure to thrive and developmental delays.

Associated genes (1):
- hras.L (HRas proto-oncogene, GTPase L homeolog): implicated via orthology, IEA based on HRAS (Hsa)

Identifier: DOID:0050469
Synonyms: CSTLO; faciocutaneoskeletal syndrome; faciocutaneoskeletal syndromes; FCS syndrome; FCS syndromes
Parent terms: is a autosomal dominant disease; is a RASopathy; is a Multiple Abnormalities; is a Craniofacial Abnormalities
